Gene set: MRPL39
Species: Homo sapiens
Database: Enrichr library BioPlex 2017
Set type: proteins that physically interact with the named protein or belong to its complex
Resource: http://bioplex.hms.harvard.edu/

Genes (50):
ARMC8 MRPL30 MRPL16 MRPL47 MRPL3 MRPL4 NGRN MRPL40 PTCD1 MRPL41 MRPL10 MRPL28 MRPL35 MRPL13 MRPL34 MRPS18A MALSU1 MRPL15 MRPL44 MRPL57 MRPL50 MRPL22 MRPL38 MRPL58 MRPL2
MRPL55 MRPL12 MRPL14 MRPL18 MRPL11 MRPL42 TRUB2 RPUSD4 MRPL48 MRPL20 MTERF3 MRPS30 MRPL24 MRM3 PAK5 MRPL19 MRPL32 MRPL1 MRPL49 YARS2 MRPL51 MRPL45 MRPL46 MRPL17 MRPL27
